Organism: Saccharomyces cerevisiae S288C
Source: Alliance of Genome Resources disease annotations
Evidence codes: IEA electronic annotation

Associated genes (1):
- BOR1 (Bor1p): implicated via orthology, IEA based on SLC4A3 (Hsa)

Disease: short QT syndrome
A heart conduction disease that is characterized by heart arrhythmia defined as a short QT interval on an EKG (less than 300 ms) that does not significantly change with heart rate, tall and peaked T waves, and a structurally normal heart.
Identifier: DOID:0050793
Parent terms: is a heart conduction disease; is a syndrome; is a Cardiac Arrhythmias
